Organism: Sus scrofa
Source: Gene Ontology annotations
Aspect: molecular function
Evidence codes: IEA electronic annotation; ISS sequence or structural similarity

Genes annotated directly (1):
- AQP1 (aquaporin 1): enables, IEA; ISS

GO term: nitric oxide transmembrane transporter activity
Enables the transfer of nitric oxide, nitrogen monoxide, from one side of a membrane to the other.
Identifier: GO:0030184
Parent terms: is a transmembrane transporter activity
